Gene set: 7TM GPCR, olfactory receptor/chemoreceptor Srsx
Species: Homo sapiens
Database: Harmonizome dataset InterPro Predicted Protein Domain Annotations
Link: https://www.ebi.ac.uk/interpro/entry/IPR019424
Set type: protein domain
Association: protein-protein domain associations by sequence similarity to domain signatures
Measurement: association by computational motif search

Genes (9):
- OR10H2 (olfactory receptor family 10 subfamily H member 2)
- OR51D1 (olfactory receptor family 51 subfamily D member 1)
- OR51F2 (olfactory receptor family 51 subfamily F member 2)
- OR51G2 (olfactory receptor family 51 subfamily G member 2)
- OR51M1 (olfactory receptor family 51 subfamily M member 1)
- OR52A5 (olfactory receptor family 52 subfamily A member 5)
- OR52M1 (olfactory receptor family 52 subfamily M member 1)
- OR56B4 (olfactory receptor family 56 subfamily B member 4)
- OR6V1 (olfactory receptor family 6 subfamily V member 1)
